Niemann-Pick Disease, Type C
Homo sapiens, miEAA, HMDD precursor

microRNAs (2):
- hsa-mir-196b
- hsa-mir-296
